Gene list: PMC9149217-Table2.XLSX-down-regulated mRNA-GeneName
Species: Homo sapiens
Database: Enrichr library Rummagene signatures
Study: PMC9149217
Set type: gene sets mined from supplementary tables of open-access papers
Resource: https://rummagene.com/

Labelled down (448):
G0S2, FAM221A, MYL12B, HDAC9, KCNJ15, CLCF1, MDFI, SDK2, RAB33B, KIAA1217, NPR3, APOL2, GSTM2, HSF2, SLC34A1, ANKRD35, MBNL3, GNPTAB, MCU, SHTN1, ZBTB43, CCN4, SFXN1, RNF115, SMAD9,
CLCNKB, PTGER3, PRSS2, PAFAH2, APOL4, CYP4V2, ALDH1L2, BMP8A, MDFIC2, RSPO3, MTAP, CDH2, RAB40B, WDFY4, RCAN1, AOX1, IFITM10, CASP3, GALNT14, TNFRSF11B, RAPGEF4, MYO1G, PDE7A, TMBIM4, RHOBTB3,
CBFB, PDZK1, RUNX2, SLC9D1, HSPA2, DOP1B, LTBP2, GAS2L2, THRSP, ARHGAP12, STING1, GABARAPL1, C1QA, C2, TWF2, ATP8A2, CRABP2, HSPB7, PCK1, ITGB2, PAQR5, NUDT4, TBCEL, CCRL2, SLC28A1,
ADIG, EIF5, HOXC6, CYP1B1, CTNNAL1, BMP8B, SLC17A1, PKP2, HOXB6, LEP, KIF1A, SLC2A1, ADORA1, CCDC3, DYNC1I1, PDLIM1, SGSM1, EMX2, MAMDC2, MCM10, WDR62, ELOVL6, FAM241A, CYFIP2, TMEM268,
COPZ2, CRYAB, CCDC62, DRP2, INPP5F, PPP1R1B, UCK2, PRSS3P2, PTPRC, LRRC66, NIFK, NEFM, EDIL3, ABRAXAS1, RAB11FIP3, TOMM20, PALMD, CRTAC1, KCNJ1, PCOLCE2, YPEL5, HSP90AB1, DIAPH1, GSTM3, RALGAPA2,
HABP2, MST1, RASGRP4, GPR137C, FBLN7, IL33, SH2D2A, CLCNKA, SYNPO2L, FNDC4, RFFL, DIAPH2, ITGAX, FAM149A, GRIA1, SNCG, CITED2, CYLD, PI16, ABHD3, HAO2, PLIN2, ID2, DAO, ENAH,
PRSS3, ARHGAP40, PDE3B, PPP2R2C, NT5C2, POLR1H, SLC20A2, ALPK1, PLIN3, RGS7BP, SRCIN1, NOAZFP, SUPT4H1, HAVCR2, PKHD1, ESRRB, KLB, CERS6, HSP90AB3P, CD5L, CAB39, ZBTB37, TIAM2, SLC1A4, NEURL3,
TTC39C, SERPINA3, FTL, PRELID1, GPAT3, PTGS1, ENAM, AXL, GPX3, TGIF1, SNAP91, PIANP, GPR68, RPRM, ADAMTS6, MYOZ2, MST1L, GLIS3, SNX10, ADRA1A, C9, PRSS1, ST14, DCHS2, SCN5A,
ADAMTSL3, FGF9, G6PC1, DOCK8, SLC5A12, LRRC42, C5, ACSM2A, MYOM3, C1QL3, TRPC1, KRT19, S100B, SH3GL2, SCRN1, PAX2, FMO3, HS3ST5, MSMP, RYR3, TSSK3, SHISA3, AATF, UCHL1, CIDEC,
NRCAM, ANP32B, DOCK2, USH2A, NINJ2, RDH16, APOL1, PCDH18, MLLT11, IL1RAP, HOXC8, FBP1, METTL1, DUSP11, ARG2, SMPDL3A, WNT5A, WDR86, CDS1, LMOD2, CLEC12A, MEI1, ANKRD2, APOL3, MCM6,
CMKLR2, SFRP5, RO60, HPR, CDCP1, MAL2, NEXN, FGA, GPR137B, KCNN1, GALNT15, F13A1, ARHGAP24, HP, ACTC1, GCNT4, TLR3, IRF4, PPA2, CDKN2A, HACD2, LBP, HOXC4, EXOC6, GRHL1,
SYT1, SLC22A6, ANKEF1, TTC39A, INHA, EIF2B3, SSBP2, GDF11, UBE2QL1, AMPD3, HBEGF, DLG2, XPNPEP2, FCGR1A, XYLB, SLC22A2, ACSM1, ARPP19, HOXC5, ANKRD1, LDAF1, TP63, CEBPA, MST1R, ADGRE2,
AQP2, ACSF2, HIF3A, MRPS6, LEPR, TEX15, ALCAM, DUS2, CIDEA, UBXN8, ADCY7, VRK2, GNA15, FRAS1, CUBN, FDX1, MYBPH, KRT80, LIPE, LDHB, COL22A1, DNAJA4, ANPEP, ARHGAP45, RAB40AL,
PRRT3, RRAS2, RAB40A, FABP4, SRXN1, NDRG4, CBLN2, MGST1, ITIH4, BCAT1, DENND2D, VGLL3, MPEG1, MUSTN1, GSC, PFN2, CR2, ADIPOQ, ADGRE5, PADI2, FCGR2A, ACSM2B, ADCYAP1R1, GABARAPL3, PSME3IP1,
CADPS, UMOD, MYL12A, PERP, SLC22A8, RASGRP1, CD209, CXADR, VGLL2, UCHL3, IMPA2, PLXDC2, RNASE6, PROX1, MTURN, CSRP3, SDSL, FCGR1BP, CXCL10, PAQR8, SLC1A5, FHOD3, GNPDA2, RIMBP2, PLIN1,
NMT2, EN1, ARAP2, ACMSD, FABP7, CTXND1, ZNF385B, ME3, PLA2G7, SETD4, NIPA2, RUBCN, PRRX1, TNNI1, MYL6B, DPYSL3, ADGRB1, SMOC1, ACVR1C, FABP3, AMIGO2, PTCH2, POSTN, DZIP3, AGT,
TIMD4, ZSWIM4, IMPDH2, SUOX, CDKN2B, IFNLR1, ACTR3B, TRARG1, CDA, KIAA1755, SASH3, CYB5R1, SLC12A1, STK32A, GPC6, TMEM120A, TRIM54, EPHX1, KIF5C, AFG1L, RBP4, TRAFD1, ABCC3, ABCG2, SCN3B,
RASSF8, MYH10, AHI1, TMEM63C, TINAG, CYP2R1, PHLDA2, TC2N, HOGA1, PRR5L, RIMS2, PDZK1P1, ADAMTS20, NNAT, SMS, GCLC, CCL22, NEU3, CACNA2D3, ARX, ARID5A, IL17RE, AMACR
